Organism: Mus musculus
Source: miEAA, miRTarBase mature

microRNAs (1):
mmu-miR-23a-3p

microRNA set: Jak1
